# ARNTL (basic helix-loop-helix ARNT like 1)

Organism: Homo sapiens
Source: ChEA3, ARCHS4 co-expression library
Content: the 300 genes whose expression follows the factor's most closely across public RNA-seq samples

Co-expressed genes (300):
B2M, PTPRC, HLA-E, TSC22D3, IRF1, RNF166, RORA, BTG1, CYTH1, RASSF5, RNF149, CYTIP, CD3E, ADGRE5, HCLS1, CD247, HLA-H, AKNA, PIK3IP1, IL16, FMNL1, ZAP70, DAZAP2, GPSM3, JAML,
CYTH4, TBC1D10C, LCP1, HLA-C, LCP2, MYO1F, ARHGAP30, CD5, LSP1, SELPLG, SMAP2, ORAI1, EVI2B, DOCK8, CD6, HLA-B, ARHGEF1, NLRP1, WIPF1, STK10, FYB1, ARHGAP45, PPP3CC, LCK, LITAF,
CYLD, SARAF, PIK3CD, ARHGAP25, ARRB2, TXNIP, IL10RA, LIMD2, ITGAL, CORO7, SSH2, MRPL57P3, CD53, SP100, IL2RG, GMIP, IRF9, PSTPIP1, TAP1, CASP8, NIBAN1, JUNB, EFHD2, GVINP1, FNTA,
SMCHD1, BTN3A1, ICAM3, STK17A, ADAM8, ITGB2, SASH3, GZMM, BCL6, SH2D2A, TNFRSF1B, PCED1B, CDC42SE2, ABTB1, WAS, NCF2, TRAC, SUN2, HLA-A, PTPRCAP, RHOH, FPR2, ADGRE3, CORO1A, ZFP36,
FGD3, ITM2B, SNRK, PRF1, S1PR1, CXCR4, RESF1, TNFAIP3, MNDA, LAPTM5, PARP8, TAGAP, FGR, PNRC1, TNFRSF10C, SH2D1A, TLR8, VNN2, PTPRJ, TRBC2, TMEM154, YPEL3, NLRC5, MEFV, RASSF2,
IL7R, DPEP2, CLEC2B, KLF2, IKZF1, CTSS, GLT1D1, ARAP2, P2RY8, INPP5D, TMC8, TRANK1, ACAP1, PROK2, HCK, NFAM1, S1PR4, STK4, MXD1, RIN3, RASAL3, CCDC88B, SEMA4D, LILRB3, ARHGDIB,
CEACAM3, CXCR2, CD96, SORL1, LAT, DOCK2, YWHAE, LRRK2, AOAH, DENND3, DOCK10, P2RY13, RASGRP4, STK17B, ERN1, CD28, MOB3A, APBB1IP, ZDHHC18, SLA, SPOCK2, P2RY10, ATG16L2, RAC2, SP110,
CD52, SEPTIN1, ANKRD44, RIPOR2, ITK, THEMIS2, PAICS, IL6R, FAS, DOK2, SIRPB2, S1PR5, R3HDM4, RASA3, PREX1, CXCR1, PSD4, ETS1, RBL2, NFKBIA, LRRC25, FPR1, CD3D, SELL, RNF125,
PDE4B, DEF6, TRBC1, LIME1, CLEC7A, ADCY7, LILRA6, TRIM22, RASSF3, IL17RA, RASGRP2, MX2, NAMPT, SIRPB1, PLCB2, GIMAP4, TUBB, ZBP1, TLR1, ARRDC2, CDC42SE1, LILRA5, APOL3, EMP3, MGAT4A,
TRAF3IP3, NLRP12, ARHGAP27, RGS14, NHSL2, SAMSN1, FFAR2, FCGR3B, CFP, CASP1, GMFG, MYO1G, PBXIP1, TUBA4A, MCL1, LYST, PPP1R18, GPR65, EMB, FGL2, GBP2, NLRC3, GBP5, ARHGAP15, ARID5A,
BCL3, IL2RB, HLA-W, PIK3R5, PIK3R1, IGSF6, ADGRG3, TMC6, FRAT1, PYHIN1, AHCY, PVRIG, DENND1C, ARAP1, PTK2B, CD7, RASA2, CD4, ARHGAP4, ARHGEF3, ARHGAP26, TLR4, PHF11, SHKBP1, NCF4,
C5AR1, HRH2, FYN, JPT2, PTAFR, TCIRG1, ARPC2, XPO6, DPYD, CSF3R, ADGRE2, LPXN, GIMAP6, SLFN5, GLIPR2, BIN2, LILRA2, MMP25, KDM7A, NBEAL2, NKG7, GPRIN3, CRTC2, ITSN2, PPP1R16B
